hsa-miR-183-3p
Homo sapiens, DIANA-TarBase v9

Targets supported by HITS-CLIP (67):
HACD2, LEMD3, CDV3, TRIP11, ESR1, DOCK6, WDR75, NOL4L, TIMM9, DNAJC8, CSTF1, DIMT1, PCGF5, SECISBP2L, GZF1, MAP4K3, ZNF207, COP1, DSCAM, HP1BP3, MYO5C, PPM1D, NCOA3, DENND4B, ACBD6,
MED14, RBBP4, UBA1, KPNA4, NDUFB8, BIRC6, TRIM14, SUDS3, BLTP2, PRR14L, TOP2B, PCM1, HNRNPH2, SBNO2, PHF2, STYX, PRLR, GLCCI1, BTBD1, RAB39B, RBM14-RBM4, NAPEPLD, AUH, TFAP2C, DDAH1,
SPOPL, ACOX1, SH3D19, EHBP1L1, SEC24A, COG6, UBR5, TOMM70, ATXN7, SHOC2, EEA1, LMBR1, RSPRY1, LRCH3, PI4KB, HDLBP, BSDC1

Targets supported by HITS-CLIP, PAR-CLIP (66):
- IDE (insulin degrading enzyme)
- ELF1 (E74 like ETS transcription factor 1)
- ELOVL5 (ELOVL fatty acid elongase 5)
- HSPA14 (heat shock protein family A (Hsp70) member 14)
- RC3H1 (ring finger and CCCH-type domains 1)
- DLGAP5 (DLG associated protein 5)
- HUWE1 (HECT, UBA and WWE domain containing E3 ubiquitin protein ligase 1)
- MTMR12 (myotubularin related protein 12)
- MTPN (myotrophin)
- BRWD1 (bromodomain and WD repeat domain containing 1)
- LARP1 (La ribonucleoprotein 1, translational regulator)
- PRPF8 (pre-mRNA processing factor 8)
- CPEB4 (cytoplasmic polyadenylation element binding protein 4)
- PKM (pyruvate kinase M1/2)
- ATG2B (autophagy related 2B)
- MSMO1 (methylsterol monooxygenase 1)
- CNOT6 (CCR4-NOT transcription complex subunit 6)
- PABPC1 (poly(A) binding protein cytoplasmic 1)
- G3BP2 (G3BP stress granule assembly factor 2)
- YWHAQ (tyrosine 3-monooxygenase/tryptophan 5-monooxygenase activation protein theta)
- ZBTB4 (zinc finger and BTB domain containing 4)
- TANK (TRAF family member associated NFKB activator)
- ZSWIM6 (zinc finger SWIM-type containing 6)
- UBN2 (ubinuclein 2)
- DECR1 (2,4-dienoyl-CoA reductase 1)
- DYRK2 (dual specificity tyrosine phosphorylation regulated kinase 2)
- CHD9 (chromodomain helicase DNA binding protein 9)
- SESN3 (sestrin 3)
- RSF1 (remodeling and spacing factor 1)
- PURB (purine rich element binding protein B)
- PPP6C (protein phosphatase 6 catalytic subunit)
- MED13 (mediator complex subunit 13)
- GAN (gigaxonin)
- MAPK6 (mitogen-activated protein kinase 6)
- MLEC (malectin)
- POLR1A (RNA polymerase I subunit A)
- CLOCK (clock circadian regulator)
- KDM5B (lysine demethylase 5B)
- CSDE1 (cold shock domain containing E1)
- ACOT7 (acyl-CoA thioesterase 7)
- TSC22D2 (TSC22 domain family member 2)
- TMEM185B (transmembrane protein 185B)
- USP38 (ubiquitin specific peptidase 38)
- TMED2 (transmembrane p24 trafficking protein 2)
- SGMS1 (sphingomyelin synthase 1)
- RAB35 (RAB35, member RAS oncogene family)
- CSE1L (chromosome segregation 1 like)
- PRKAA1 (protein kinase AMP-activated catalytic subunit alpha 1)
- DSP (desmoplakin)
- KDM6B (lysine demethylase 6B)
- HECTD2 (HECT domain E3 ubiquitin protein ligase 2)
- CCNI (cyclin I)
- CCT2 (chaperonin containing TCP1 subunit 2)
- SF3B4 (splicing factor 3b subunit 4)
- LIFR (LIF receptor subunit alpha)
- KDM2A (lysine demethylase 2A)
- ARPP19 (cAMP regulated phosphoprotein 19)
- KLF5 (KLF transcription factor 5)
- SND1 (staphylococcal nuclease and tudor domain containing 1)
- ETF1 (eukaryotic translation termination factor 1)
- ARNT (aryl hydrocarbon receptor nuclear translocator)
- ZMIZ1 (zinc finger MIZ-type containing 1)
- POGZ (pogo transposable element derived with ZNF domain)
- PRR12 (proline rich 12)
- TANC2 (tetratricopeptide repeat, ankyrin repeat and coiled-coil containing 2)
- XPO1 (exportin 1)

Targets supported by HITS-CLIP, PAR-CLIP, qCLASH (2):
LACTB2, PPP3CA

Targets supported by PAR-CLIP (1872):
AARS1, AASDHPPT, ABCA1, ABCE1, ABHD10, ABHD17B, ABHD17C, ABHD2, ABHD4, ABHD5, ABI2, ABL2, ABLIM1, ABRAXAS2, ABT1, AC253536.7, ACADM, ACADVL, ACIN1, ACOX2, ACSL3, ACVR2B, ADAM10, ADAM9, ADAMTS20,
ADAMTS9, ADAR, ADCY7, ADGRA3, ADGRG1, ADGRL1, ADGRL2, ADIRF, ADK, ADNP, ADNP2, ADO, AGAP1, AGL, AGO3, AGPAT3, AHCYL1, AHNAK, AIF1L, AIMP1, AJUBA, AK1, AKAP1, AKAP10, AKAP13,
AKAP8, AKIP1, ALG9, ALKBH5, ALPK3, AMD1, AMMECR1, AMMECR1L, ANAPC16, ANKHD1-EIF4EBP3, ANKRD10, ANKRD11, ANKRD17, ANKRD33B, ANKRD40, ANKRD46, ANKRD49, ANKRD52, ANP32E, ANTXR2, ANXA11, ANXA3, ANXA6, AP1G1, AP2A1,
AP2B1, AP3M1, AP5M1, APAF1, APC, APP, AQR, ARCN1, AREL1, ARF3, ARF6, ARFGEF1, ARG2, ARGLU1, ARHGAP17, ARHGAP32, ARHGAP35, ARHGEF10, ARHGEF12, ARHGEF5, ARID1A, ARID3B, ARIH1, ARK2N, ARL13B,
ARL2BP, ARL5B, ARL6IP1, ARL6IP5, ARL8B, ARMC8, ARRDC2, ARRDC3, ASAH2B, ASAP1, ASB6, ASH1L, ASNSD1, ASPH, ASS1, ASXL1, ATF2, ATG14, ATG2A, ATL2, ATL3, ATOSA, ATP11B, ATP13A3, ATP1A1,
ATP1B1, ATP2A2, ATP2B1, ATP5F1C, ATP5MC1, ATP5MC2, ATP6AP2, ATP6V0D1, ATP6V1A, ATP6V1B2, ATP6V1E1, ATP8B4, ATR, ATRX, ATXN2L, ATXN7-1, ATXN7L1, ATXN7L3, AZIN1, B2M, B3GAT3, B4GALT2, B4GALT3, B4GALT5, BACH1,
BAG2, BAG3, BAHCC1, BAHD1, BAK1, BAP1, BAX, BAZ1B, BAZ2A, BBS2, BBX, BCCIP, BCL10, BCL2L1, BCL3, BCL6, BCL7A, BCL9L, BDP1, BECN2, BHLHE40, BICRAL, BID, BIRC3, BLOC1S3,
BLTP1, BLTP3A, BMP1, BMP2, BMP4, BMS1, BPTF, BRAF, BRD10, BRD3, BRD4, BRI3BP, BTAF1, BTBD3, BTBD7, BTG3, BUB1, BUD13, C14orf119, C18orf32, C19orf12, C1D, C1orf216, C1QBP, C21orf91,
C2CD3, C5orf15, C5orf24, C6orf120, C8orf76, C8orf82, CAB39, CACHD1, CACNA1S, CACUL1, CADM4, CALM1, CALR, CALU, CAND1, CANT1, CANX, CAPZA1, CAPZA2, CASK, CASP3, CASP7, CBFB, CBL, CBLL1,
CBX3, CBX6, CBX7, CC2D1A, CCAR2, CCDC28B, CCDC59, CCDC6, CCDC68, CCNA2, CCND1, CCND2, CCNG1, CCNT1, CCNT2, CCRL2, CCSAP, CCT3, CCT4, CCT5, CD151, CD164, CD44, CD47, CD55,
CD58, CD9, CDC27, CDC42BPB, CDC42SE2, CDC73, CDCA7L, CDCA8, CDH1, CDH2, CDIP1, CDK1, CDK12, CDK19, CDK2AP1, CDK4, CDK6, CDKN1A, CDR2, CEBPG, CELF1, CENPO, CENPQ, CEP135, CEP170B,
CEP57, CEP76, CEP95, CERS2, CERS6, CHAF1A, CHD1, CHD4, CHD5, CHD7, CHD8, CHERP, CHIC1, CHM, CHML, CHMP1A, CHRD, CHURC1, CILK1, CIP2A, CITED1, CKAP2, CKAP5, CLASP1, CLCC1,
CLCN3, CLK2, CLN5, CLN6, CLNS1A, CLP1, CLSTN1, CLTC, CLU, CLUH, CMIP, CMPK1, CMTM8, CNN3, CNNM2, CNOT1, CNOT3, CNOT7, CNTNAP4, COG4, COL11A2, COL12A1, COL4A2, COMMD2, COPB1,
COPB2, COQ10B, CORO1C, CPLANE1, CPNE1, CPNE3, CRACR2A, CREB5, CREBBP, CREBRF, CRK, CRKL, CRYZ, CS, CSGALNACT2, CSNK1E, CSNK1G1, CSRNP1, CTDSPL2, CTNNA1, CTNNB1, CTNND1, CTNS, CTTN, CUL7,
CUX1, CXADR, CXCL8, CYB561D1, CYB5B, CYB5R1, CYFIP1, CYP4F11, CYRIB, CYTH3, DAB2, DAD1, DCAF12, DCAF16, DCBLD2, DCK, DCTN4, DCUN1D1, DCUN1D3, DDHD1, DDI2, DDIT4, DDX17, DDX21, DDX39B,
DDX3X, DDX42, DDX46, DDX47, DDX54, DENND2C, DENND5B, DENR, DESI2, DFFA, DHTKD1, DHX29, DHX36, DHX37, DIAPH1, DICER1, DIP2B, DIS3, DISP1, DLAT, DLD, DLG1, DLG5, DMAC2, DMXL1,
DNAAF3, DNAJA1, DNAJA2, DNAJC16, DNAJC27, DNAJC3, DNMT1, DNMT3B, DOT1L, DPF2, DR1, DSC2, DSC3, DSCC1, DSG2, DST, DSTN, DSTYK, DTD1, DUSP14, DUSP16, DUSP18, DUSP6, DUSP7, DYNC1H1,
DYNLL2, DYNLRB1, DYNLT1, DYRK1A, E2F4, E2F8, EBF2, EBNA1BP2, ECHDC1, EDC4, EDEM3, EEF1A1, EEF1D, EFEMP1, EFNA3, EGFL7, EGFR, EGR1, EHBP1, EHD1, EHD4, EHF, EHMT1, EI24, EIF1,
EIF2AK3, EIF2S1, EIF2S3B, EIF3A, EIF3D, EIF3F, EIF3H, EIF3J, EIF4A1, EIF4G2, EIF5, ELF2, ELK3, ELL2, ELOA, ELOC, ELOF1, ELOVL1, EMC6, EMG1, EML2, EMSY, ENC1, ENDOD1, ENPP5,
ENSG00000254692, ENSG00000258881, ENSG00000260836, ENSG00000263020, ENSG00000270299, ENSG00000282988, ENTPD4, ENTR1, EP300, EPB41L4B, EPC2, EPHB4, EPRS1, EPS15, ERCC1, ERCC2, EREG, ERH, ERLIN1, ERO1A, ERO1B, ESF1, ETFRF1, ETNK1, ETS1,
ETS2, ETV4, ETV5, ETV6, EXO1, EXOC1, EXOC5, EXOC7, EXOC8, EXOSC10, EXOSC2, EXPH5, EXT1, F11R, F2RL1, F3, FADS1, FAF1, FAF2, FAM111A, FAM120A, FAM135A, FAM168A, FAM168B, FAM169A,
FAM171B, FAM222B, FAM3C, FAM76B, FANCG, FANCM, FAR1, FASTKD5, FAT1, FBXL20, FBXL3, FBXO17, FBXO21, FBXO38, FBXO5, FBXW7, FEM1A, FEM1B, FEM1C, FER, FHIP1B, FIGN, FKBP10, FKBP4, FLII,
FLNA, FLNB, FMNL2, FMR1, FN1, FNBP1L, FNBP4, FNDC3A, FNDC3B, FOXK1, FRA10AC1, FRMD6, FSBP, FST, FSTL5, FTO, FUBP3, FURIN, FUT9, FXR2, GALNT1, GALNT10, GALNT2, GALNTL6, GAPT,
GAPVD1, GAS2L3, GBA2, GBF1, GCN1, GCNT2, GCOM1, GDF15, GDI1, GFPT1, GGNBP2, GGPS1, GHITM, GIGYF1, GINS3, GJA1, GLCE, GLMP, GLO1, GLYR1, GMFB, GMNN, GMPPB, GNAI1, GNAI2,
GNAQ, GNAS, GNPDA1, GOLGA7, GOLM1, GOSR2, GOT1, GPATCH2L, GPBP1L1, GPCPD1, GPN2, GPRC5A, GPX8, GRAMD1B, GRK2, GRPEL2, GSK3A, GSK3B, GSN, GSTO2, GTF2F1, GTF3C3, GTF3C4, GTSE1, GYG1,
H2AZ1, H3-3B, H3C8, H4C15, H4C8, HAPSTR1, HAT1, HAUS3, HBEGF, HDAC1, HDAC5, HEATR5A, HEBP1, HEBP2, HECTD3, HELLS, HELZ, HELZ2, HIC2, HIF1A, HIKESHI, HIPK1, HIPK2, HIST1H3B, HIVEP1,
HLA-A, HLA-C, HLA-E, HMCES, HMGA2, HMGB2, HMGXB4, HMX3, HNF4G, HNRNPA2B1, HNRNPC, HNRNPDL, HNRNPF, HNRNPH1, HNRNPH3, HNRNPLL, HNRNPR, HNRNPU, HNRNPUL1, HOOK3, HOXA3, HOXA5, HOXA7, HOXA9, HOXC6,
HPCAL4, HS3ST1, HS3ST3B1, HS6ST2, HSBP1, HSDL1, HSP90AA1, HSP90AB1, HSP90B1, HSPA8, HSPD1, HSPG2, HYCC2, HYPK, ICE1, ICMT, ID2, IER3, IFIT2, IFNAR1, IGF1R, IGF2BP1, IGSF11, IKBKB, IL15RA,
IL6, IL6ST, INKA2, INO80, INSIG1, INTS11, INTS8, INTS9, IP6K2, IPMK, IPO4, IPO7, IPO9, IQCE, IQGAP2, IRAK1, IRF2BP1, IRF2BP2, IRS1, ISOC1, ITGA2, ITGB8, ITPRID2, ITSN1, IWS1,
JADE3, JAG1, JARID2, JKAMP, JMJD1C, JPH1, KANK1, KANSL1, KAT6A, KATNA1, KBTBD2, KCNK1, KCTD5, KDELR2, KDM3A, KDM3B, KDM4A, KDM5C, KDM6A, KDM7A, KHNYN, KIAA0232, KICS2, KIF21B, KIF5B,
KITLG, KLF11, KLF13, KLF3, KLHL11, KLHL12, KLHL21, KLHL23, KLHL28, KMT2A, KMT2C, KMT2D, KMT2E, KNL1, KPNA1, KPNA2, KPNA6, KPNB1, KRIT1, KRT80, KXD1, L2HGDH, LACTB, LANCL3, LAPTM4A,
LARP1B, LARP4, LARP4B, LARS2, LATS1, LATS2, LCA5, LCOR, LDAH, LDHB, LEO1, LETMD1, LGALS1, LHFPL2, LIMA1, LIMD1, LIN54, LINS1, LIPA, LITAF, LMAN1, LMNB2, LMO4, LMTK3, LNPEP,
LOC128125822, LONP2, LPCAT1, LPGAT1, LRP6, LRPPRC, LRRC41, LRRC58, LRRC8B, LRRC8C, LRRC8E, LRRCC1, LRRK1, LRRN1, LSM14A, LSM2, LUM, LXN, LYAR, LYN, LYRM2, LYRM4, LYSMD1, LYSMD3, LZIC,
LZTR1, LZTS2, MAB21L1, MACF1, MACIR, MADD, MAEA, MAFF, MAGEH1, MAGOH, MALT1, MAML2, MAN1A1, MANF, MAP1B, MAP2K1, MAP3K1, MAP3K13, MAP3K2, MAP3K9, MAP4, MAPKAP1, MAPRE1, MAPRE3, MARCHF6,
MARCHF7, MARK2, MARS1, MAST3, MATR3, MBD2, MBD4, MBNL1, MBNL2, MBP, MBTPS2, MCL1, MCM5, MCM7, MCM8, MCMBP, MCPH1, MDM2, MDM4, MDN1, ME1, MED1, MED13L, MED23, MED28,
MED29, MEF2A, MEF2D, MEGF8, MEGF9, MEIS2, MET, METTL8, METTL9, MEX3A, MEX3C, MFAP3, MFN2, MFSD12, MGA, MGAT5, MID1, MIER1, MKI67, MKLN1, MKNK2, MLLT1, MLX, MLXIP, MOAP1,
MOCS3, MOSPD1, MOSPD2, MRC2, MREG, MRPL18, MRPL22, MRPL3, MRPL33, MRPL42, MRPL48, MRPL53, MRPS35, MRPS7, MSANTD7, MSL1, MSN, MT-CO3, MT-CYB, MT-ND1, MT-ND4, MT2A, MTF1, MTF2, MTHFD2,
MTIF3, MTMR2, MTMR3, MTMR9, MTNAP1, MTOR, MTRNR2L4, MTSS2, MXI1, MYCBP, MYD88, MYEF2, MYH10, MYH9, MYL12A, MYL6, MYL9, MYNN, MYO10, MYO5B, N4BP2L2, NAA10, NAA15, NAA30, NAA40,
NALF2, NAP1L4, NARF, NBDY, NBEA, NCAPG2, NCBP3, NCK1, NCKAP1, NCOA1, NCOA2, NCOA4, NCOA6, NDUFA12, NDUFA2, NDUFB10, NDUFS1, NDUFV1, NDUFV3, NECTIN3, NEFH, NEK6, NEK7, NEK9, NELFCD,
NELFE, NEURL4, NFATC3, NFE2L1, NFIA, NFIB, NFIL3, NFIX, NFYA, NFYB, NFYC, NHLRC2, NHLRC3, NHSL3, NIF3L1, NIPAL1, NIPBL, NKRF, NKX3-2, NLE1, NME1, NOB1, NOC3L, NOL11, NOL7,
NONO, NOP14, NOP56, NOPCHAP1, NOTCH1, NOTCH2, NPC2, NPDC1, NPEPPS, NPM1, NPTN, NR2C2, NR6A1, NRBF2, NRBP1, NRDC, NRF1, NRIP1, NSD1, NSD3, NT5C2, NT5E, NUAK2, NUCKS1, NUDCD1,
NUDT21, NUDT3, NUF2, NUFIP2, NUP153, NUP160, NUP205, NUP50, NUP58, NUP98, NUPR1, OAS2, OAS3, OCLN, OCRL, ODR4, OGA, ORC6, OSBP, OSBPL10, OSER1, OSGIN2, OTUD4, OTX1, OXSR1,
P3H2, P3H4, PAFAH1B1, PAICS, PAK2, PALLD, PALM2AKAP2, PALS2, PAN3, PANK3, PAPOLA, PATL1, PAX9, PBX3, PCBD1, PCBP1, PCDH7, PCF11, PCGF3, PCNX1, PCNX4, PDCD10, PDCL, PDE3A, PDE4B,
PDE4D, PDGFB, PDIA3, PDK3, PDK4, PDS5A, PDXK, PDZD8, PEBP1, PEG10, PELI1, PES1, PEX11A, PEX19, PGAM5, PGAP1, PGAP4, PGD, PGLS, PGP, PHACTR4, PHAF1, PHC3, PHF13, PHF20,
PHF20L1, PHF3, PHF6, PHF8, PHLDA2, PHLDB2, PIAS2, PIAS4, PIGS, PIM3, PIN1, PIP4K2A, PIP5K1B, PITPNA, PITPNC1, PKD1, PKDREJ, PKN2, PLAU, PLBD2, PLCB3, PLEC, PLEKHF2, PLEKHG2, PLEKHO2,
PLPBP, PLPP5, PLXNA1, PLXNB2, PNMA1, PNN, PNPLA6, POFUT1, POGK, POLB, POLD2, POLR2B, POLR2L, POMGNT1, POPDC1, POU2F1, PPARGC1A, PPIB, PPIF, PPIG, PPIL2, PPM1A, PPM1G, PPP1R10, PPP1R13L,
PPP1R2, PPP1R8, PPP1R9B, PPP2R1A, PPP2R5A, PPP2R5C, PPP2R5D, PPP3R1, PPP6R3, PPTC7, PRCC, PRCP, PRDM1, PRDM10, PRDM4, PRDX1, PREPL, PRICKLE1, PRIM1, PRKAR1A, PRKCD, PRKCE, PRKDC, PRKRA, PRORP,
PROSER1, PRPF38A, PRPF39, PRPF40A, PRPS1, PRR11, PRR36, PRRC1, PRRC2A, PRRC2C, PRSS23, PSAT1, PSMB6, PSMC3IP, PSMC6, PSMD11, PSMD12, PSMD2, PSMD6, PSMD9, PSME4, PSTPIP2, PTBP1, PTBP3, PTDSS1,
PTGFRN, PTP4A2, PTPN1, PTPN13, PTPN14, PTPN4, PTPRF, PTPRG, PTRHD1, PUM1, PUM2, PURA, PXN, PYCR2, QKI, QSER1, R3HDM1, RAB10, RAB30, RAB5B, RAB5IF, RABL3, RAC1, RAD21, RAE1,
RALBP1, RAMAC, RAN, RANBP2, RANBP3, RANBP6, RANGAP1, RAP1B, RAP1GAP2, RAP1GDS1, RAP2A, RAP2B, RAP2C, RAPGEF1, RAPGEF2, RAPH1, RASA1, RAVER1, RB1CC1, RBBP6, RBBP9, RBIS, RBL1, RBM12, RBM17,
RBM26, RBM27, RBM28, RBM3, RBM48, RBMS1, RBSN, RBX1, RC3H2, RCE1, RCL1, RCOR1, RECQL5, REEP5, RELA, REPIN1, REV3L, RFWD3, RFX7, RGP1, RGS17, RHNO1, RHOA, RIC1, RIF1,
RLF, RMDN3, RMP64, RNF103, RNF111, RNF114, RNF115, RNF126, RNF145, RNF167, RNF168, RNF169, RNF19A, RNF2, RNF4, RNF44, RNMT, ROCK1, RORA, RPA1, RPA2, RPF2, RPL10A, RPL13A, RPL22,
RPL31, RPL36, RPL37, RPL37A, RPN2, RPP14, RPP30, RPRD1A, RPS15A, RPS19, RPS2, RPS20, RPS27L, RPS29, RPS6KA3, RPS6KA5, RPSA, RPTOR, RRM2, RSKR, RSPH3, RTN3, RTN4, RTN4R, RTTN,
RUNX1, RUNX2, RWDD2A, RYBP, S1PR1, SACK1H, SACS, SAMD9L, SAMHD1, SAMTOR, SAP18, SARAF, SATB1, SBF1, SBNO1, SC5D, SCAF11, SCAMP2, SCAP, SCARB1, SCD, SCD5, SDC2, SEC23IP, SEC61A1,
SEL1L, SELENOK, SEMA3C, SEMA4B, SEMA5A, SEMA6B, SEMA7A, SENP5, SEPTIN3, SEPTIN9, SERINC3, SERTAD2, SET, SETD1A, SETD2, SETD5, SETD7, SETX, SF3A1, SF3B1, SF3B2, SFPQ, SFSWAP, SFXN1, SFXN4,
SGK3, SGPL1, SGPP1, SGSM2, SH3BP5, SHISA5, SHTN1, SIN3B, SINHCAF, SIPA1L1, SIPA1L3, SIX4, SKI, SKP1, SLAIN2, SLC12A6, SLC16A1, SLC16A6, SLC19A2, SLC25A13, SLC25A25, SLC25A28, SLC25A3, SLC25A36, SLC25A39,
SLC25A4, SLC25A46, SLC2A1, SLC30A1, SLC30A7, SLC35E1, SLC35F2, SLC35G1, SLC38A1, SLC38A2, SLC39A10, SLC39A6, SLC39A8, SLC4A5, SLC5A3, SLC71A1, SLC7A1, SLC7A2, SLC7A5, SMAD1, SMAD5, SMARCA4, SMARCA5, SMARCC1, SMC1A,
SMC3, SMC4, SMCR8, SMDT1, SMIM15, SMNDC1, SMTN, SMU1, SMURF1, SMURF2, SNAPC1, SNRNP48, SNTB1, SNTB2, SNX13, SNX16, SNX18, SNX31, SNX6, SNX8, SOAT1, SOCS3, SOCS6, SON, SOX4,
SP6, SPATA2, SPATS2L, SPEN, SPIN1, SPIN4, SPMIP1, SPOP, SPRED1, SPRED2, SPRY4, SPRYD4, SPTBN5, SQLE, SQSTM1, SRCAP, SREBF2, SREK1, SRI, SRM, SRP68, SRPK2, SRPRA, SRRM2, SRSF1,
SRSF10, SRSF11, SRSF6, SRSF7, SSH2, SSR3, SSX2IP, ST3GAL1, ST7, STAG1, STARD13, STARD4, STAT3, STH, STIL, STK35, STK38, STMN1, STOM, STRAP, STRBP, STRN4, STT3B, STX4, STX6,
SUCLA2, SUCO, SULT1A1, SUPT4H1, SUPT6H, SURF4, SUZ12, SWAP70, SYNCRIP, SYNE2, SYNJ2BP, SYT1, SYT14, TACC1, TACC3, TAF1, TAF10, TAF3, TAF6, TAF7, TAGLN2, TAOK1, TAPBP, TASOR2, TBC1D12,
TBC1D20, TBK1, TBL1X, TBL1XR1, TBPL1, TBR1, TCERG1, TCF12, TCF20, TCF3, TCF7L1, TCF7L2, TCP1, TCTN2, TENT4A, TENT4B, TENT5A, TET1, TET2, TET3, TFDP1, TFRC, TGFBR3, TGM2, THBS1,
THOC1, THRA, TIAL1, TICAM1, TIMCC, TIMM50, TIMP2, TJP1, TKT, TLE3, TLE5, TLK1, TM2D2, TM4SF1, TM7SF3, TM9SF3, TMCC1, TMED3, TMED4, TMED5, TMED7, TMED8, TMED9, TMEM106B, TMEM106C,
TMEM109, TMEM11, TMEM131, TMEM132E, TMEM167A, TMEM201, TMEM209, TMEM217, TMEM230, TMEM250, TMEM267, TMEM33, TMEM64, TMEM65, TMEM87A, TMEM97, TMOD2, TMPO, TMPRSS2, TMTC2, TNFAIP3, TNFAIP8, TNFRSF8, TNFSF9, TNKS,
TNKS2, TNPO2, TNRC6A, TNRC6B, TNRC6C, TOM1L1, TOMM20, TONSL, TOR1AIP1, TOR3A, TOX4, TP53INP1, TP73, TPD52, TPM2, TPP1, TPR, TPX2, TRAF4, TRAK1, TRAM1L1, TRAM2, TRAPPC6B, TRIB1, TRIM2,
TRIM23, TRIM25, TRIM28, TRIM44, TRIO, TRIP6, TRRAP, TRUB1, TSC1, TSC22D1, TSLIG2, TSNAX, TSPAN14, TSPAN18, TSPAN3, TSR1, TTC17, TTC9C, TTI1, TTK, TTL, TTLL12, TTYH3, TUBB, TUBB2A,
TUBB6, TUBG1, TULP4, TUT1, TWNK, TYMS, TYW1, U2AF2, U2SURP, UAP1L1, UBE2A, UBE2D1, UBE2E3, UBE2G1, UBE2I, UBE2K, UBE2M, UBE2T, UBE2V2, UBE2W, UBN1, UBR3, UBR4, UBXN2B, UGCG,
UGDH, UGT8, UHMK1, UNKL, UPF1, UPF2, UQCRB, UQCRFS1, UQCRH, URGCP-MRPS24, USF3, USP30, USP34, USP42, USP46, USP6NL, UTP25, UTP4, VAMP2, VAMP3, VAPA, VARS1, VCPIP1, VEGFA, VEZF1,
VEZT, VHL, VIM, VKORC1L1, VMA21, VPS18, VPS26A, VPS26B, VPS41, VTI1A, WAC, WASF1, WASF2, WASHC2A, WBP11, WDCP, WDFY3, WDHD1, WDR26, WDR33, WDR76, WDR81, WDR82, WFS1, WIPF2,
WNK1, WNK2, WNT10B, WSB2, WWP1, WWTR1, XPO5, XPO7, XPOT, XRCC5, XRCC6, XTBD1, YAP1, YARS1, YME1L1, YOD1, YTHDC1, YTHDC2, YTHDF1, YTHDF3, YWHAB, YWHAG, YY1, ZBED6, ZBTB2,
ZBTB21, ZBTB24, ZBTB26, ZBTB33, ZBTB34, ZBTB37, ZC3H14, ZC3H4, ZC3HAV1, ZC3HAV1L, ZCCHC10, ZCCHC14, ZCCHC3, ZCCHC7, ZCCHC8, ZFAND5, ZFHX3, ZFR, ZFX, ZFYVE21, ZFYVE26, ZFYVE27, ZIC2, ZIC5, ZKSCAN1,
ZMAT3, ZMPSTE24, ZMYND11, ZNF107, ZNF121, ZNF138, ZNF142, ZNF143, ZNF146, ZNF175, ZNF195, ZNF202, ZNF22, ZNF224, ZNF227, ZNF24, ZNF248, ZNF263, ZNF264, ZNF28, ZNF280C, ZNF281, ZNF320, ZNF346, ZNF362,
ZNF367, ZNF383, ZNF385A, ZNF41, ZNF420, ZNF426, ZNF428, ZNF43, ZNF430, ZNF431, ZNF449, ZNF451, ZNF460, ZNF468, ZNF484, ZNF493, ZNF496, ZNF512, ZNF512B, ZNF518A, ZNF519, ZNF525, ZNF528, ZNF548, ZNF550,
ZNF551, ZNF557, ZNF562, ZNF567, ZNF584, ZNF607, ZNF609, ZNF616, ZNF618, ZNF620, ZNF623, ZNF639, ZNF644, ZNF646, ZNF652, ZNF655, ZNF664, ZNF669, ZNF676, ZNF678, ZNF680, ZNF681, ZNF682, ZNF695, ZNF699,
ZNF708, ZNF714, ZNF718, ZNF730, ZNF75A, ZNF765, ZNF770, ZNF778, ZNF780A, ZNF8, ZNF800, ZNF805, ZNF813, ZNF827, ZNF83, ZNF85, ZNF883, ZNF91, ZNF92, ZNF93, ZSCAN29, ZZZ3

Targets supported by PAR-CLIP, qCLASH (3):
- MT-ND5 (mitochondrially encoded NADH dehydrogenase 5)
- MT-ATP6 (mitochondrially encoded ATP synthase 6)
- TRMT112 (tRNA methyltransferase activator subunit 11-2)

Targets supported by qCLASH (2):
ATP5MC3, ENTPD7
